Organism: Xenopus tropicalis
Source: Alliance of Genome Resources disease annotations
Evidence codes: IEA electronic annotation

Associated genes (1):
- zbtb24 (zinc finger and BTB domain containing 24): implicated via orthology, IEA based on ZBTB24 (Hsa)

Disease: immunodeficiency-centromeric instability-facial anomalies syndrome 2
An immunodeficiency-centromeric instability-facial anomalies syndrome characterized by autosomal recessive inheritance, facial dysmorphism, immunoglobulin deficiency resulting in recurrent infections, and mental retardation that has material basis in homozygous or compound heterozygous mutation in the ZBTB24 gene on chromosome 6q21.
Identifier: DOID:0090009
Synonyms: ICF2; ICF syndrome 2; IMMUNODEFICIENCY-CENTROMERIC INSTABILITY-FACIAL ANOMALIES SYNDROME TYPE 2
Parent terms: is a immunodeficiency-centromeric instability-facial anomalies syndrome
